Organism: Homo sapiens
Source: Harmonizome dataset TISSUES Text-mining Tissue Protein Expression Evidence Scores
Set type: tissue
Association: protein-tissue associations from automated text-mining of biomedical literature
Measurement: association by text-mining

Genes (123):
- CMC1 (C-X9-C motif containing 1)
- COL6A1 (collagen type VI alpha 1 chain)
- COMP (cartilage oligomeric matrix protein)
- BLOC1S1 (biogenesis of lysosomal organelles complex 1 subunit 1)
- COL2A1 (collagen type II alpha 1 chain)
- NOTCH1 (notch receptor 1)
- MATN3 (matrilin 3)
- MMP13 (matrix metallopeptidase 13)
- NME8 (NME/NM23 family member 8)
- ADAM12 (ADAM metallopeptidase domain 12)
- COL6A4P1 (collagen type VI alpha 4 pseudogene 1)
- GPR22 (G protein-coupled receptor 22)
- CCDC34 (coiled-coil domain containing 34)
- TGFB1 (transforming growth factor beta 1)
- ACAN (aggrecan)
- COG5 (component of oligomeric golgi complex 5)
- VDR (vitamin D receptor)
- MMP3 (matrix metallopeptidase 3)
- SLC25A29 (solute carrier family 25 member 29)
- LIN7C (lin-7 cell polarity scaffold C)
- LRP5 (LDL receptor related protein 5)
- CILP (cartilage intermediate layer protein)
- COL1A2 (collagen type I alpha 2 chain)
- SRMS (src-related kinase lacking C-terminal regulatory tyrosine and N-terminal myristylation sites)
- DAPK2 (death associated protein kinase 2)
- AFG2A (AAA ATPase AFG2A)
- TINAG (tubulointerstitial nephritis antigen)
- SMAD6 (SMAD family member 6)
- ASPN (asporin)
- IGF1 (insulin like growth factor 1)
- BMP2 (bone morphogenetic protein 2)
- IVD (isovaleryl-CoA dehydrogenase)
- PRELP (proline and arginine rich end leucine rich repeat protein)
- TMTC1 (transmembrane O-mannosyltransferase targeting cadherins 1)
- TNFRSF11A (TNF receptor superfamily member 11a)
- FGD1 (FYVE, RhoGEF and PH domain containing 1)
- CLDN11 (claudin 11)
- BGLAP (bone gamma-carboxyglutamate protein)
- NCOR2 (nuclear receptor corepressor 2)
- CREB3L1 (cAMP responsive element binding protein 3 like 1)
- PGRMC1 (progesterone receptor membrane component 1)
- COL3A1 (collagen type III alpha 1 chain)
- SERPINA2 (serpin family A member 2 (gene/pseudogene))
- ADAMTS5 (ADAM metallopeptidase with thrombospondin type 1 motif 5)
- FRZB (frizzled related protein)
- INTS11 (integrator complex subunit 11)
- STC2 (stanniocalcin 2)
- TRIM47 (tripartite motif containing 47)
- COL1A1 (collagen type I alpha 1 chain)
- CTSK (cathepsin K)
- CCN6 (cellular communication network factor 6)
- KIF1B (kinesin family member 1B)
- HGD (homogentisate 1,2-dioxygenase)
- LEP (leptin)
- HAPLN1 (hyaluronan and proteoglycan link protein 1)
- LAX1 (lymphocyte transmembrane adaptor 1)
- GCM2 (GCM transcription factor 2)
- BMP8B (bone morphogenetic protein 8b)
- NCOA1 (nuclear receptor coactivator 1)
- ALPG (alkaline phosphatase, germ cell)
- ALPL (alkaline phosphatase, biomineralization associated)
- ALPP (alkaline phosphatase, placental)
- TNF (tumor necrosis factor)
- IL1RN (interleukin 1 receptor antagonist)
- GREM1 (gremlin 1, DAN family BMP antagonist)
- MAZ (MYC associated zinc finger protein)
- BMX (BMX non-receptor tyrosine kinase)
- BMP5 (bone morphogenetic protein 5)
- CCN4 (cellular communication network factor 4)
- NAMPT (nicotinamide phosphoribosyltransferase)
- GDF5 (growth differentiation factor 5)
- MMP1 (matrix metallopeptidase 1)
- EPAS1 (endothelial PAS domain protein 1)
- S100A1 (S100 calcium binding protein A1)
- ADH4 (alcohol dehydrogenase 4 (class II), pi polypeptide)
- DSE (dermatan sulfate epimerase)
- KLK8 (kallikrein related peptidase 8)
- DKK1 (dickkopf Wnt signaling pathway inhibitor 1)
- SP7 (Sp7 transcription factor)
- PIN1 (peptidylprolyl cis/trans isomerase, NIMA-interacting 1)
- WNT7B (Wnt family member 7B)
- HFE (homeostatic iron regulator)
- CTSB (cathepsin B)
- ADH1B (alcohol dehydrogenase 1B (class I), beta polypeptide)
- HEXD (hexosaminidase D)
- CRLF1 (cytokine receptor like factor 1)
- RUNX2 (RUNX family transcription factor 2)
- CLEC3B (C-type lectin domain family 3 member B)
- OR4F29 (olfactory receptor family 4 subfamily F member 29)
- CYSLTR2 (cysteinyl leukotriene receptor 2)
- ENPP1 (ectonucleotide pyrophosphatase/phosphodiesterase 1)
- BMP3 (bone morphogenetic protein 3)
- TGFB3 (transforming growth factor beta 3)
- GADD45B (growth arrest and DNA damage inducible beta)
- CRP (C-reactive protein)
- CHI3L1 (chitinase 3 like 1)
- TGFBR2 (transforming growth factor beta receptor 2)
- DMRTA1 (DMRT like family A1)
- LRP6 (LDL receptor related protein 6)
- CTSH (cathepsin H)
- PHEX (phosphate regulating endopeptidase X-linked)
- IL6 (interleukin 6)
- HSF4 (heat shock transcription factor 4)
- GHRHR (growth hormone releasing hormone receptor)
- FTH1 (ferritin heavy chain 1)
- NELFCD (negative elongation factor complex member C/D)
- PRKN (parkin RBR E3 ubiquitin protein ligase)
- FXYD1 (FXYD domain containing ion transport regulator 1)
- RETN (resistin)
- HSPG2 (heparan sulfate proteoglycan 2)
- PTH (parathyroid hormone)
- PHF1 (PHD finger protein 1)
- BMP7 (bone morphogenetic protein 7)
- FMOD (fibromodulin)
- SMAD3 (SMAD family member 3)
- ADAMTS4 (ADAM metallopeptidase with thrombospondin type 1 motif 4)
- CPB2 (carboxypeptidase B2)
- IL1B (interleukin 1 beta)
- ACP3 (acid phosphatase 3)
- PIK3CG (phosphatidylinositol-4,5-bisphosphate 3-kinase catalytic subunit gamma)
- IFT122 (intraflagellar transport 122)
- TGFB2 (transforming growth factor beta 2)
- CPA6 (carboxypeptidase A6)

Gene set: osteophyte
A small, abnormal bony outgrowth. (BRENDA Tissue and Enzyme Source Ontology, BTO_0005219)
